Organism: Rattus norvegicus
Source: SMPDB, Enrichment Map gene sets
Note: members projected from human orthologs

Genes (7):
Gnb1, Prkcb, Itpr1, Plcb1, Hrh1, Gnaq, Nfkb1

Pathway: Antazoline H1-Antihistamine Action
Identifier: SMP0057584
